Organism: Gallus gallus
Source: Gene Ontology annotations
Aspect: molecular function
Evidence codes: IEA electronic annotation

Genes annotated directly (1):
- FMO3: enables, IEA

GO term: albendazole monooxygenase activity
Catalysis of the reaction: albendazole + H+ + NADPH + O2 = albendazole S-oxide + H2O + NADP+.
Identifier: GO:0047638
Parent terms: is a oxidoreductase activity, acting on paired donors, with incorporation or reduction of molecular oxygen, NAD(P)H as one donor, and incorporation of one atom of oxygen
